GO term: phosphatidylinositol-3,5-bisphosphate 3-phosphatase activity
Species: Homo sapiens
Database: Gene Ontology annotations
Description: Catalysis of the reaction: 1-phosphatidyl-1D-myo-inositol 3,5-bisphosphate + H2O = 1-phosphatidyl-1D-myo-inositol 5-phosphate + phosphate + 2 H+.
Identifier: GO:0052629
Parent terms: is a phosphatidylinositol-3,5-bisphosphate phosphatase activity
Aspect: molecular function
Evidence codes: EXP inferred from experiment; IBA biological aspect of ancestor; IDA direct assay; IEA electronic annotation; ISS sequence or structural similarity; TAS traceable author statement

Genes annotated directly (12):
- MTM1 (myotubularin 1): enables, IDA PMID:12646134; EXP PMID:14722070; TAS; IEA; 1 more
- MTMR1 (myotubularin related protein 1): enables, IDA PMID:27018598; TAS; IEA; IBA
- SYNJ2 (synaptojanin 2): enables, TAS; IEA; ISS
- PTPRQ (protein tyrosine phosphatase receptor type Q): enables, IEA
- MTMR4 (myotubularin related protein 4): enables, IDA PMID:20736309; TAS; IEA; IBA
- MTMR7 (myotubularin related protein 7): enables, TAS; IEA
- MTMR3 (myotubularin related protein 3): enables, IDA PMID:11676921; TAS; IEA; IBA
- MTMR8 (myotubularin related protein 8): enables, EXP PMID:22647598; EXP PMID:26143924; IEA
- MTMR6 (myotubularin related protein 6): enables, EXP PMID:22647598; TAS; IEA
- MTMR14 (myotubularin related protein 14): enables, IDA PMID:17008356; TAS; IEA; IBA
- SYNJ1 (synaptojanin 1): enables, IDA PMID:10224048; TAS; IEA
- MTMR2 (myotubularin related protein 2): enables, IDA PMID:12668758; IDA PMID:14690594; EXP PMID:21372139; TAS; 2 more
